protein neddylation
Homo sapiens, Harmonizome dataset GO Biological Process Annotations 2023

Covalent attachment of the ubiquitin-like protein NEDD8 (RUB1) to another protein. (Gene Ontology, GO_0045116)

Link: http://amigo.geneontology.org/amigo/term/GO_0045116
Set type: biological process
Association: gene-biological process associations from curated gene annotations
Measurement: association by literature curation

Genes (23):
DCUN1D4, RNF7, COPS6, TRIM40, DCUN1D2, DCUN1D3, UBE2M, AKTIP, COPS2, NEDD8, COPS4, NAE1, COPS7B, UBE2F, COPS8, DCUN1D1, COPS3, COPS5, DCUN1D5, UBA3, GPS1, COPS7A, RBX1
